Organism: Mus musculus
Source: Enrichr library Tabula Muris
Set type: marker genes of a cell type
Resource: https://tabula-muris.ds.czbiohub.org/

Genes (90):
- Smtn (smoothelin)
- Svep1 (sushi, von Willebrand factor type A, EGF and pentraxin domain containing 1)
- Gjc1 (gap junction protein, gamma 1)
- Tpm2 (tropomyosin 2, beta)
- Rem1 (rad and gem related GTP binding protein 1)
- Slit3 (slit guidance ligand 3)
- Aebp1 (AE binding protein 1)
- Ccl11 (C-C motif chemokine ligand 11)
- Fap (fibroblast activation protein)
- Mylk (myosin, light polypeptide kinase)
- Cygb (cytoglobin)
- Gpx8 (glutathione peroxidase 8 (putative))
- Tcf21 (transcription factor 21)
- Pcdh18 (protocadherin 18)
- Hand2 (heart and neural crest derivatives expressed 2)
- Lox (lysyl oxidase)
- Prrx1 (paired related homeobox 1)
- Ggt5 (gamma-glutamyltransferase 5)
- G0s2 (G0/G1 switch gene 2)
- Cyp1b1 (cytochrome P450, family 1, subfamily b, polypeptide 1)
- Ifitm1 (interferon induced transmembrane protein 1)
- Ppp1r14a (protein phosphatase 1, regulatory inhibitor subunit 14A)
- Aspn (asporin)
- Fndc1 (fibronectin type III domain containing 1)
- Mrc2 (mannose receptor, C type 2)
- Kcne4 (potassium voltage-gated channel, Isk-related subfamily, gene 4)
- Higd1b (HIG1 domain family, member 1B)
- Plau (plasminogen activator, urokinase)
- Pdgfrb (platelet derived growth factor receptor, beta polypeptide)
- Ptgis (prostaglandin I2 (prostacyclin) synthase)
- Rarres2 (retinoic acid receptor responder (tazarotene induced) 2)
- Ltbp1 (latent transforming growth factor beta binding protein 1)
- Foxs1 (forkhead box S1)
- C1s1 (complement component 1, s subcomponent 1)
- Islr (immunoglobulin superfamily containing leucine-rich repeat)
- Col5a2 (collagen, type V, alpha 2)
- Adcyap1r1 (adenylate cyclase activating polypeptide 1 receptor 1)
- Htra1 (HtrA serine peptidase 1)
- Aoc3 (amine oxidase, copper containing 3)
- Bmp4 (bone morphogenetic protein 4)
- Colec12 (collectin sub-family member 12)
- S1pr3 (sphingosine-1-phosphate receptor 3)
- Rspo3 (R-spondin 3)
- Vtn (vitronectin)
- Crispld2 (cysteine-rich secretory protein LCCL domain containing 2)
- Ctsk (cathepsin K)
- Ddr2 (discoidin domain receptor family, member 2)
- C1qtnf7 (C1q and tumor necrosis factor related protein 7)
- Pear1 (platelet endothelial aggregation receptor 1)
- Tbx2 (T-box 2)
- Gli3 (GLI-Kruppel family member GLI3)
- Gdf10 (growth differentiation factor 10)
- Myl9 (myosin, light polypeptide 9, regulatory)
- Msc (musculin)
- Adamtsl1 (ADAMTS-like 1)
- Coxfa4l2 (cytochrome c oxidase associated subunit FA4L2)
- Tnxb (tenascin XB)
- Gpr153 (G protein-coupled receptor 153)
- Des (desmin)
- Arhgap20 (Rho GTPase activating protein 20)
- Adm (adrenomedullin)
- Col15a1 (collagen, type XV, alpha 1)
- Scn7a (sodium channel, voltage-gated, type VII, alpha)
- Adamtsl3 (ADAMTS-like 3)
- Steap4 (STEAP family member 4)
- Atp1a2 (ATPase, Na+/K+ transporting, alpha 2 polypeptide)
- Ebf2 (early B cell factor 2)
- Thy1 (thymus cell antigen 1, theta)
- Angptl2 (angiopoietin-like 2)
- Cd248 (CD248 antigen, endosialin)
- Pdgfra (platelet derived growth factor receptor, alpha polypeptide)
- Il34 (interleukin 34)
- Axl (AXL receptor tyrosine kinase)
- Snai1 (snail family zinc finger 1)
- Vgll3 (vestigial like family member 3)
- Gli2 (GLI-Kruppel family member GLI2)
- Hsd11b1 (hydroxysteroid 11-beta dehydrogenase 1)
- Podn (podocan)
- Naalad2 (N-acetylated alpha-linked acidic dipeptidase 2)
- Adamts12 (ADAM metallopeptidase with thrombospondin type 1 motif 12)
- Ebf1 (early B cell factor 1)
- Col5a1 (collagen, type V, alpha 1)
- Srpx2 (sushi-repeat-containing protein, X-linked 2)
- Itga11 (integrin alpha 11)
- Nnmt (nicotinamide N-methyltransferase)
- Pla2r1 (phospholipase A2 receptor 1)
- Col5a3 (collagen, type V, alpha 3)
- Lrrc55 (leucine rich repeat containing 55)
- Fbn2 (fibrillin 2)
- Cspg4 (chondroitin sulfate proteoglycan 4)

Gene list: Pancreatic Stellate Cell Pancreas CL:0002410
